Organism: Homo sapiens
Source: Rat Genome Database Pathway Ontology annotations
Evidence codes: IEA electronic annotation

Genes annotated directly (1):
- CCNE1 (cyclin E1): IEA

Further genes annotated to more specific terms (132):
SIRT1, CSE1L, NFYC, NEDD8, VDR, CHEK2, CSNK1G3, CSNK1G2, MAPK9, ZNHIT1, AKT1, BBC3, KAT2A, TP73, GTSE1, MRE11, PTEN, CCNB3, NFYB, TSC2, EP300, GSK3B, SESN3, RPL5, DDB2,
ZNF385A, CASP9, CDK4, PRKCD, SREBF2, CCND1, FBXO11, TNFRSF10B, KMT5A, RPL23, COP1, CDK2, TP53I3, PPP1R13L, RPRM, THBS1, E4F1, CCND2, APAF1, CSNK1E, CCNB2, CCND3, ZMAT3, MDM4, RRM2,
PPP1R13B, UBE2D1, ETS1, CCNB1, BRCA1, FAS, RASSF1, YBX1, KAT5, ATM, POU4F2, CSNK1D, TP53, USP7, IGFBP3, ABL1, STEAP3, TP53AIP1, CREBBP, CCNA2, SETD7, KAT2B, YY1, PMAIP1, CCNG1,
CDKN2A, PRMT5, IGF1, PTPA, SKP2, SERPINB5, PPM1D, SFN, TP53BP2, RCHY1, CASP3, MDM2, TRIM28, RPL11, RRM2B, SERPINE1, PIN1, HDAC1, CDK1, SESN2, NFYA, BAX, CSNK1A1, DYRK2, PERP,
SMYD2, TP63, HIPK2, SHISA5, CHEK1, CD82, CSNK1G1, CCNE2, MUC1, ZNF420, SIAH1, HUWE1, SESN1, GADD45A, GADD45B, KAT8, CASP8, CDK6, PPP2CA, CCNG2, CDKN1A, DAXX, MAPK8, CYCS, TTC5,
MAPK14, GADD45G, ATR, ADGRB1, EI24, BID, POU4F1

Pathway: G1/S DNA damage checkpoint pathway
Those pathways of DNA damage response that occur during the G1 phase.
Identifier: PW:0000095
Parent terms: is a cell cycle checkpoint pathway
Child terms with annotated genes: p53-dependent G1/S DNA damage checkpoint pathway (133)
